Organism: Xenopus laevis
Source: Alliance of Genome Resources disease annotations
Evidence codes: IEA electronic annotation

Associated genes (2):
- hadha.L (hydroxyacyl-CoA dehydrogenase trifunctional multienzyme complex subunit alpha L homeolog): implicated via orthology, IEA based on HADHA (Hsa)
- hadha.S (hydroxyacyl-CoA dehydrogenase trifunctional multienzyme complex subunit alpha S homeolog): implicated via orthology, IEA based on HADHA (Hsa)

Disease: mitochondrial trifunctional protein deficiency 1
A mitochondrial trifunctional protein deficiency that has material basis in homozygous or compound heterozygous mutation in the HADHA gene, the alpha subunit of the mitochondrial trifunctional protein, on chromosome 2p23.3.The mutation affects enzyme activity due to a deficiency in all three catalytic activities of the mitochondrial trifunctional protein.
Identifier: DOID:0070619
Synonyms: MTPD1; trifunctional protein deficiency, type 1
Parent terms: is a mitochondrial trifunctional protein deficiency
